Organism: Candida albicans SC5314
Source: Gene Ontology annotations
Aspect: molecular function
Evidence codes: IEA electronic annotation

Genes annotated directly (1):
- ARG5,6 (bifunctional acetylglutamate kinase/N-acetyl-gamma-glutamyl-phosphate reductase): enables, IEA

GO term: NADP+ binding
Binding to the oxidized form, NADP+, of nicotinamide-adenine dinucleotide phosphate, a coenzyme involved in many redox and biosynthetic reactions.
Identifier: GO:0070401
Synonyms: NADP (oxidized) binding; oxidized NADP binding; oxidized nicotinamide adenine dinucleotide phosphate binding
Parent terms: is a anion binding; is a NADP binding
